# follicle cell of egg chamber stalk formation

Organism: Drosophila melanogaster
Source: Gene Ontology annotations
Aspect: biological process
Evidence codes: IMP mutant phenotype

Development of ovarian follicle cells to create the interfollicular stalks that connect the egg chambers of progressive developmental stages. An example of this process is found in Drosophila melanogaster.

Genes annotated directly (11):
- Delta (delta): involved in, IMP PMID:14536057; IMP PMID:17332535
- hop (hopscotch): involved in, IMP PMID:17332535
- N (Notch): involved in, IMP PMID:14536057; IMP PMID:9012507
- ph-p (polyhomeotic proximal): involved in, IMP PMID:14993188
- pigs (pickled eggs): involved in, IMP PMID:20150280
- r2d2 (r2d2): involved in, IMP PMID:18299191
- Sce (Sex combs extra): involved in, IMP PMID:14993188
- Scm (Sex comb on midleg): involved in, IMP PMID:14993188
- slmb (supernumerary limbs): involved in, IMP PMID:15857915
- Stat92E (Signal-transducer and activator of transcription protein at 92E): involved in, IMP PMID:14536057
- stl (stall): involved in, IMP PMID:15454537

Identifier: GO:0030713
Parent terms: is a cell morphogenesis; is a developmental process involved in reproduction; part of follicle cell of egg chamber development
